Gene list: BICR18
Species: Homo sapiens
Database: Harmonizome dataset CCLE Cell Line Gene Mutation Profiles
Description: cell line derived from upper_aerodigestive_tract (Cancer Cell Line Encyclopedia)
Set type: cell line
Association: gene-cell line associations by mutation of gene in cell line
Measurement: gene mutation by hybrid capture sequencing

Genes (303):
ABI1, ACVR1C, ACVR2A, ADAM10, ADAM17, ADAM22, ADAM28, ADAMTS20, ADCK1, ADGRG4, AFF4, AGAP2, AKT3, ALPK2, ANAPC5, APC, ARAF, ARFGEF1, ARHGAP29, ARHGEF12, ARID1A, ATF2, ATP10A, ATR, ATRX,
BCL11A, BCL2L1, BCR, BIRC6, BMI1, BRD4, BRSK2, BTG1, CACNB2, CAMK4, CAMKV, CASK, CCNG1, CDC42, CDC5L, CDC7, CDC73, CDH11, CDK11B, CDK13, CDK18, CDK8, CDKN2C, CEP43, CHD8,
CHD9, CHIC2, CHL1, CILK1, CIT, CLK1, CLK4, CLTCL1, CNBP, CSMD3, CSNK1A1, CSNK1D, CSNK1G3, CTBP2, CTNNA2, CTNNB1, CUBN, CYP1B1, DAB1, DACH1, DAPK1, DDR1, DDR2, DDX6, DICER1,
DPYD, DUSP6, DYRK1A, EHBP1, EIF2AK4, EIF2S1, EIF3A, EIF4A1, EIF4A2, EIF4G1, EIF5A, ELK1, EPHA3, EPHA5, EPHA6, EPHA7, EPHB1, EPS15, ERCC6, ETV1, EWSR1, EXT1, FGFR2, FLI1, FLNA,
FMN2, FN1, FOXP1, GAB1, GADD45A, GCK, GLG1, GNAQ, GNAS, GPC3, GPHN, GRB2, GRIA3, GRIK1, GRIN2A, GRK4, GRK5, GSK3B, GUCY1A2, GUCY2C, HDAC1, HDAC8, HDLBP, HIF1A, HIPK1,
HIPK3, HNF1A, HNF1B, HNRNPH1, HOXD10, HSP90B1, INSRR, ITIH6, JAK1, JARID2, JAZF1, KALRN, KAT6B, KAT7, KDM5A, KDM6A, KLK7, KMT2A, KMT2C, LASP1, LDHA, LMNB1, LMTK2, LRRC7, LRRK2,
MAML3, MAP2K4, MAP2K6, MAP3K10, MAP3K14, MAP3K20, MAP3K7, MAP4K4, MAPK10, MAPK14, MAPK8, MAPKBP1, MARK2, MDM4, MED13L, MELK, MITF, MKNK1, MLLT10, MLLT3, MLLT6, MPPED2, MTOR, MYB, MYLK,
MYT1, N4BP2, NAV3, NCAM1, NCOA1, NEK3, NF1, NFIA, NIPBL, NLK, NOVA1, NPR1, NR1H2, NSD2, NSD3, NTRK3, PAK3, PATZ1, PBX1, PCSK7, PDE4DIP, PDGFRA, PDK1, PEAK1, PEX5L,
PHF3, PI4K2A, PICALM, PIK3C2A, PIK3C2G, PLAG1, PLEKHA5, PMS1, PORCN, PPARGC1A, PPM1E, PPP2CA, PPP3CA, PPP3CB, PPP3CC, PRCC, PREX2, PRKAA1, PRKACG, PRKCA, PRKCB, PRKCG, PRKCZ, PRKDC, PRKG1,
PRRX1, PSIP1, PSMA4, PTCH1, PTEN, PTPRD, RAD50, RAF1, RANBP17, RANBP9, RAP1GDS1, RAPGEF2, RBBP8, RECQL4, RHOA, RICTOR, RIMS2, RIOK3, RNF130, ROBO1, RPS6KA2, RPS6KA3, RPS6KC1, RUNX1T1, RUNX2,
SDCCAG8, SEPTIN3, SIK3, SMARCB1, SMG1, SMURF2, SNX19, SOCS3, SORL1, SPEN, SRF, SRPK2, STAT3, STAT5A, STK31, TAOK1, TAOK3, TBCK, TCEA1, TCF12, TCF21, TESK2, THBS3, TIE1, TMEM123,
TMPO, TNIK, TNRC6B, TOP2B, TP53BP1, TP63, TPM3, TRIM33, TRIM37, TRPS1, TSSK2, TTN, UBE3B, UBR5, UHMK1, UNC79, VCPIP1, VEGFC, WNK3, WNK4, WT1, XPO4, YES1, YWHAH, YWHAQ,
ZMYM2, ZNF423, ZNF521
